Organism: Homo sapiens
Source: Enrichr library Rummagene transcription factors
Set type: gene sets mined from supplementary tables of open-access papers
Resource: https://rummagene.com/

Genes (10):
CEBPD E2F6 EZH2 GATA2 JUN NRF1 SIN3A SREBF2 TAL1 YY1

Gene list: PMC7426400-Data Sheet 1.docx-13-ARID3A ARID3A
Study: PMC7426400
